ectodermal dysplasia 4, hair/nail type
Homo sapiens, GenCC gene-disease validity submissions

Identifier: MONDO:0011177

Genes (1):
- KRT85 (keratin 85): moderate (autosomal recessive, Ambry Genetics); strong (autosomal recessive, Labcorp Genetics (formerly Invitae)) PMID:16525032 PMID:19865094; definitive (autosomal recessive, G2P) PMID:16525032 PMID:19865094; strong (autosomal recessive, PanelApp Australia) PMID:16525032 PMID:19865094
